Organism: Homo sapiens
Source: KEA3, PhosphoNetworks.rawKSI library
Content: substrates found on protein microarrays (PhosphoNetworks)

Substrates (70):
- HIF1AN (hypoxia inducible factor 1 subunit alpha inhibitor)
- LDB2 (LIM domain binding 2)
- HHAT (hedgehog acyltransferase)
- TRNAU1AP (tRNA selenocysteine 1 associated protein 1)
- XPO1 (exportin 1)
- KHDRBS3 (KH RNA binding domain containing, signal transduction associated 3)
- NOL7 (nucleolar protein 7)
- MBD3 (methyl-CpG binding domain protein 3)
- ETS1 (ETS proto-oncogene 1, transcription factor)
- SUFU (SUFU negative regulator of hedgehog signaling)
- SMARCD3 (SWI/SNF related BAF chromatin remodeling complex subunit D3)
- ZNF266 (zinc finger protein 266)
- PITX1 (paired like homeodomain 1)
- PDLIM4 (PDZ and LIM domain 4)
- ZNF491 (zinc finger protein 491)
- H2AC1 (H2A clustered histone 1)
- FAM110D (family with sequence similarity 110 member D)
- GFER (growth factor, augmenter of liver regeneration)
- EIF4ENIF1 (eukaryotic translation initiation factor 4E nuclear import factor 1)
- ZSCAN12 (zinc finger and SCAN domain containing 12)
- SSPN (sarcospan)
- TRIP13 (thyroid hormone receptor interactor 13)
- AMOT (angiomotin)
- OTUD7B (OTU deubiquitinase 7B)
- CEBPD (CCAAT enhancer binding protein delta)
- UBXN1 (UBX domain protein 1)
- PAGE4 (PAGE family member 4)
- ZNF765 (zinc finger protein 765)
- TRIM21 (tripartite motif containing 21)
- ZMAT4 (zinc finger matrin-type 4)
- SNRPD1 (small nuclear ribonucleoprotein D1 polypeptide)
- PUM1 (pumilio RNA binding family member 1)
- R3HDM2 (R3H domain containing 2)
- MTA1 (metastasis associated 1)
- SGK1 (serum/glucocorticoid regulated kinase 1)
- CYB5R1 (cytochrome b5 reductase 1)
- ZDHHC5 (zDHHC palmitoyltransferase 5)
- UBE2L3 (ubiquitin conjugating enzyme E2 L3)
- HDAC8 (histone deacetylase 8)
- SF1 (splicing factor 1)
- GAS7 (growth arrest specific 7)
- EZH1 (enhancer of zeste 1 polycomb repressive complex 2 subunit)
- MAGEA3 (MAGE family member A3)
- C22orf31 (chromosome 22 open reading frame 31)
- SIRT5 (sirtuin 5)
- FEV (FEV transcription factor, ETS family member)
- ELOC (elongin C)
- SP100 (SP100 nuclear body protein)
- PYGO2 (pygopus family PHD finger 2)
- AHNAK (AHNAK nucleoprotein)
- HMGN2 (high mobility group nucleosomal binding domain 2)
- TUT4 (terminal uridylyl transferase 4)
- CTTN (cortactin)
- EGR2 (early growth response 2)
- RAD23A (RAD23 nucleotide excision repair protein A)
- AFF4 (ALF transcription elongation factor 4)
- CSRP3 (cysteine and glycine rich protein 3)
- PRDM1 (PR/SET domain 1)
- PDS5A (PDS5 cohesin associated factor A)
- UHMK1 (U2AF homology motif kinase 1)
- PPP1R8 (protein phosphatase 1 regulatory subunit 8)
- CSRP1 (cysteine and glycine rich protein 1)
- KHDRBS1 (KH RNA binding domain containing, signal transduction associated 1)
- DSE (dermatan sulfate epimerase)
- TIMM44 (translocase of inner mitochondrial membrane 44)
- PDLIM5 (PDZ and LIM domain 5)
- FAAP24 (FA core complex associated protein 24)
- CSDC2 (cold shock domain containing C2)
- KHDRBS2 (KH RNA binding domain containing, signal transduction associated 2)
- ABI2 (abl interactor 2)

Kinase: PIM3 (Pim-3 proto-oncogene, serine/threonine kinase)
